# hereditary spherocytosis

Organism: Homo sapiens
Source: GenCC gene-disease validity submissions

Genes (5):
- SPTB (spectrin beta, erythrocytic): supportive (autosomal dominant, Orphanet) PMID:23664421
- SLC4A1 (solute carrier family 4 member 1 (Diego blood group)): supportive (autosomal dominant, Orphanet) PMID:23664421
- EPB42 (erythrocyte membrane protein band 4.2): supportive (autosomal dominant, Orphanet) PMID:23664421
- ANK1 (ankyrin 1): limited (autosomal recessive, ClinGen) PMID:2139228 PMID:8640229; definitive (autosomal dominant, ClinGen) PMID:1826225 PMID:2137557; supportive (autosomal dominant, Orphanet) PMID:23664421
- SPTA1 (spectrin alpha, erythrocytic 1): supportive (autosomal dominant, Orphanet) PMID:23664421

Identifier: MONDO:0019350
